GO term: rough endoplasmic reticulum lumen
Species: Mus musculus
Database: Gene Ontology annotations
Description: The volume enclosed by the membranes of the rough endoplasmic reticulum.
Identifier: GO:0048237
Synonyms: RER lumen; rough ER lumen
Parent terms: is a endoplasmic reticulum lumen; part of rough endoplasmic reticulum
Aspect: cellular component
Evidence codes: IBA biological aspect of ancestor; IEA electronic annotation; ISO sequence orthology; ISS sequence or structural similarity

Genes annotated directly (7):
- Chil3 (chitinase-like 3): located in, IEA
- Edn1 (endothelin 1): located in, ISO; IEA
- Lrpap1 (low density lipoprotein receptor-related protein associated protein 1): is active in, IBA | located in, ISS; IEA; ISO
- Lyz1 (lysozyme 1): located in, ISO
- Lyz2 (lysozyme 2): located in, ISO
- Resp18 (regulated endocrine-specific protein 18): located in, ISO
- Vtn (vitronectin): located in, ISO; IEA
